HP_EEG_WITH_FRONTAL_FOCAL_SPIKES
Homo sapiens, MSigDB 2026.2.Hs, Human Phenotype Ontology

EEG with frontal focal spikes. EEG with focal sharp transient waves of a duration less than 80 msec in the frontal region. [HPO_CONTRIBUTOR:jalbers]

Exact source: HP:0012015

Members (6):
- ADGRG1 (adhesion G protein-coupled receptor G1)
- SRPX2 (sushi repeat containing protein X-linked 2)
- MCCC1 (methylcrotonyl-CoA carboxylase subunit 1)
- SPTAN1 (spectrin alpha, non-erythrocytic 1)
- GRIN2A (glutamate ionotropic receptor NMDA type subunit 2A)
- PI4KA (phosphatidylinositol 4-kinase alpha)
